Organism: Homo sapiens
Source: Harmonizome dataset GO Molecular Function Annotations 2015
Set type: molecular function

Genes (123):
ATP2A2, SLC24A5, TRPC6, CALHM1, JPH2, SLC8B1, TPCN2, CHRNA9, CACNA1D, TPCN1, ATP2B3, CACNG3, CACNA1G, TRPM6, CUL5, CACNB1, TRPM1, CACNB4, PSEN1, CACNG6, CATSPER2, ATP2B2, CATSPER4, CACNA2D1, TRPC5,
SLC8A2, CACNA1F, GRIN1, TRPC4, DENND5B, TRPA1, GRM7, ITPR2, TRPV4, FKBP1B, ATP2A1, ITPR3, TRPM3, ATP2C2, CACNB3, RYR1, CACNA2D4, TRPM8, GRIN3A, CATSPER3, SLC8A3, RYR3, TRPV5, CACNG4, PANX1,
PKD1L3, ATP2B4, ATP2A3, TMEM266, TRPV6, PKD2L1, CACNG5, CACNA1I, ATP2B1, PDE2A, MCU, PKD2L2, GRIN2B, TMC1, CACNA1E, PKD1, SLC24A1, CACNB2, GRIN3B, TMEM37, PKD2, CACNA1B, TRPM2, PKD1L1, ITPR1,
MCOLN1, CHRNA10, CACNG8, JPH3, MS4A12, IL1RAPL1, CACNA1H, NALCN, NCS1, ZP3, SLC24A3, TRPC3, SLC3A2, OPRM1, DENND5A, CACNA1A, SLC24A2, GAS6, TRPV1, ITGAV, TRPC1, LOXHD1, ORAI1, TRPC7, TRPV2,
TRPM7, P2RX1, CACNA2D2, STIM2, CACNA1C, SLC8A1, GRIN2A, RYR2, CACNG2, CATSPER1, PKDREJ, CACNA2D3, CACNA1S, ATP2C1, TRPM4, RASA3, TRPV3, TMC2, CACNG7, SLC24A4, GPM6A, CACFD1, CACNG1

Gene list: calcium ion transmembrane transporter activity
Catalysis of the transfer of calcium (Ca) ions from one side of a membrane to the other. (Gene Ontology, GO_0015085)
Link: http://amigo.geneontology.org/amigo/term/GO:0015085
